GO term: regulation of response to oxidative stress
Species: Danio rerio
Database: Gene Ontology annotations
Description: Any process that modulates the frequency, rate or extent of response to oxidative stress.
Identifier: GO:1902882
Parent terms: is a regulation of response to stress
Regulates: regulates response to oxidative stress
Child terms with annotated genes: regulation of cellular response to oxidative stress (2); regulation of response to reactive oxygen species (3)
Aspect: biological process
Evidence codes: IMP mutant phenotype

Genes annotated directly (4):
- cygb1 (cytoglobin 1): acts upstream of or within, IMP PMID:37549740
- oxr1b (oxidation resistance 1b): acts upstream of or within, IMP PMID:34111665
- nfe2 (nuclear factor, erythroid 2): acts upstream of or within, IMP PMID:27716579
- oxr1a (oxidation resistance 1a): acts upstream of or within, IMP PMID:32987694

Further genes annotated to more specific terms (5):
gorab sesn1 sesn3 sesn4 slc25a14
